Phenotype: abnormal stratum intermedium morphology
Species: Mus musculus
Database: Mouse Genome Informatics, Mammalian Phenotype annotations of single-gene genotypes
Description: any structural anomaly of the layer of two or three flattened cells located between the inner enamel epithelium and the newly forming cells of the stellate reticulum; it first appears during the early bell stage of tooth development, has a notably high alkaline phosphatase activity, and forms a part of the dental (enamel) organ; this layer, along with the inner enamel epithelium, is responsible for the tooth enamel formation
Identifier: MP:0030523
Synonyms: abnormal dental stratum intermedium morphology; abnormal tooth stratum intermedium morphology
Parent terms: is a abnormal enamel organ morphology

Genes whose perturbation gives this phenotype (2):
- Irx1 (Iroquois homeobox 1): Irx1<tm1(KOMP)Vlcg>/Irx1<tm1(KOMP)Vlcg> PMID:28746823
- Msx2 (msh homeobox 2): Msx2<tm1Rilm>/Msx2<tm1Rilm> PMID:10742104
